Organism: Homo sapiens
Source: Harmonizome dataset Pathway Commons Protein-Protein Interactions
Set type: interacting protein
Association: protein-protein associations from low-throughput or high-throughput protein-protein interaction data
Measurement: association by data aggregation

Genes (29):
- ACSS3 (acyl-CoA synthetase short chain family member 3)
- ACTL6A (actin like 6A)
- ACVR1B (activin A receptor type 1B)
- ACVR1C (activin A receptor type 1C)
- ACVR2A (activin A receptor type 2A)
- ACVR2B (activin A receptor type 2B)
- ARID1A (AT-rich interaction domain 1A)
- ARID1B (AT-rich interaction domain 1B)
- BAMBI (BMP and activin membrane bound inhibitor)
- CFC1 (cryptic, EGF-CFC family member 1)
- CRIPTO (cripto, EGF-CFC family member)
- FKBP1A (FKBP prolyl isomerase 1A)
- GDF1 (growth differentiation factor 1)
- HRAS (HRas proto-oncogene, GTPase)
- MAP3K7 (mitogen-activated protein kinase kinase kinase 7)
- MAP3K7CL (MAP3K7 C-terminal like)
- MLLT1 (MLLT1 super elongation complex subunit)
- NODAL (nodal growth differentiation factor)
- NRAS (NRAS proto-oncogene, GTPase)
- RRAS (RAS related)
- SMAD1 (SMAD family member 1)
- SMAD2 (SMAD family member 2)
- SMAD3 (SMAD family member 3)
- SMAD9 (SMAD family member 9)
- SMARCB1 (SWI/SNF related BAF chromatin remodeling complex subunit B1)
- SMARCC1 (SWI/SNF related BAF chromatin remodeling complex subunit C1)
- SMARCC2 (SWI/SNF related BAF chromatin remodeling complex subunit C2)
- SMARCD1 (SWI/SNF related BAF chromatin remodeling complex subunit D1)
- SMARCD2 (SWI/SNF related BAF chromatin remodeling complex subunit D2)

Gene list: LEFTY2
left-right determination factor 2. This gene encodes a member of the TGF-beta family of proteins. The encoded protein is secreted and plays a role in left-right asymmetry determination of organ systems during development. The protein may also play a role in endometrial bleeding. Mutations in this gene have been associated with left-right axis malformations, particularly in the heart and lungs. Some types of infertility have been associated with dysregulated expression of this gene in the endometrium. Alternative processing of this protein can yield three different products. This gene is closely linked to both a related family member and a related pseudogene. Alternate splicing of this gene results in multiple transcript variants. [provided by RefSeq, Feb 2010] (NCBI Entrez Gene Database, 7044)
Link: http://www.ncbi.nlm.nih.gov/gene/7044
